Organism: Mus musculus
Source: Rat Genome Database disease ontology annotations
Evidence codes: IAGP association of genotype and phenotype; IEP expression pattern; IMP mutant phenotype; ISO sequence orthology

Genes annotated directly (16):
- Ace (angiotensin I converting enzyme): ISO PMID:15881283
- Cd36 (CD36 molecule): IMP PMID:20950462
- Defb3 (defensin beta 3): ISO PMID:11296379
- Defb4 (defensin beta 4): ISO PMID:11296379
- H2-Eb1 (histocompatibility 2, class II antigen E beta): susceptibility, ISO PMID:15881283
- Ifng (interferon gamma): ISO PMID:19060451
- Ifngr1 (interferon gamma receptor 1): ISO PMID:15589309; ISO PMID:21266457
- Il12rb1 (interleukin 12 receptor, beta 1): ISO from ClinVar PMID:25741868
- Il22 (interleukin 22): ISO PMID:19864591
- Il22b (interleukin 22B): ISO PMID:19864591
- Mir146 (microRNA 146): IEP PMID:27025258
- Ripk3 (receptor-interacting serine-threonine kinase 3): ameliorates, IMP PMID:28401933
- Slc11a1 (solute carrier family 11 (proton-coupled divalent metal ion transporters), member 1): IAGP PMID:11821237
- Stat1 (signal transducer and activator of transcription 1): ISO from CTD PMID:11452125
- Tnfrsf8 (tumor necrosis factor receptor superfamily, member 8): ISO from CTD PMID:15316035
- Tnfsf8 (tumor necrosis factor (ligand) superfamily, member 8): ISO from CTD PMID:15316035

Further genes annotated to more specific terms (164):
Abcb1a, Ada, Adam17, Adipoq, Ager, Akt1, Alox5, Aoc3, Asap1, Atf3, Batf2, Batf3, Btnl2, C1rb, C3, Cbs, Ccdc122, Ccdc88b, Ccl1, Ccl19, Ccl2, Ccl22, Ccl4, Ccl5, Ccr2,
Ccr5, Cd14, Cd163, Cd1d1, Cd209a, Cd209b, Cd209d, Cd274, Cd40lg, Cd86, Cd8a, Cebpb, Cfb, Cftr, Chit1, Ciita, Cish, Coro1a, Crp, Cxcl10, Cxcl15, Cxcl2, Cxcl5, Cxcl9, Cybb,
Cyp27b1, Cyp2b10, Cyp2b9, Cyp2c38, Ddit3, Dusp14, Egfr, Ereg, F2, Fcgr1, Flg, Foxp3, Gbe1, Gbp5, Gc, Ggt1, Gpa33, Gsn, Gstm1, Gstt1, Gzma, H2-Aa, H2-Ab1, H2-M2, H2-Q1,
Has1, Havcr2, Hp, Ido1, Ifngr2, Ikbkg, Il10, Il12b, Il13, Il15, Il17a, Il17f, Il18, Il1a, Il1b, Il1r1, Il1rl1, Il1rn, Il23a, Il23r, Il27, Il27ra, Il33, Il4, Il4ra,
Il6, Il6ra, Irak1, Irak3, Irf1, Irgm1, Isg15, Itih4, Jun, Kir3dl1, Kit, Klrk1, Lacc1, Lcn2, Lrrk2, Lta, Marco, Mbl2, Mif, Mir30a, Mmp3, Mmp7, Mmp8, Mmp9, Mrc1,
Nat2, Nfe2l2, Nfkbia, Nod2, Nos2, Nrg1, Parl, Pdcd1, Pdcd1lg2, Pik3cg, Plaur, Ptgdr2, Ptpn22, Rab32, Ripk2, Rora, Rorc, Sftpa1, Sp110, Spp1, Sppl2a, Sting1, Tap1, Tap2, Tbx21,
Tirap, Tlr1, Tlr2, Tlr4, Tlr6, Tlr8, Tlr9, Tnc, Tnf, Tnfrsf1b, Tnfsf15, Trem1, Trf, Vdr

Disease: Mycobacterium Infections
Infections with bacteria of the genus MYCOBACTERIUM.
Identifier: DOID:9001415
Synonyms: Mycobacterial Disease; mycobacterium infection
Parent terms: is a Actinomycetales Infections
Child terms with annotated genes: immunodeficiency 86 (1); immunodeficiency 88 (1); immunodeficiency 31B (1); leprosy (35); tuberculosis (149); Paratuberculosis (6); Nontuberculous Mycobacterium Infections (22)
